Organism: Gallus gallus
Source: miRDB v6.0
Method: targets predicted by MirTarget, scored from 50 to 100; a score above 80 is most likely real

Predicted targets, score 80 to 90 (25):
- ZNF516 (zinc finger protein 516)
- CDCA7L (cell division cycle associated 7 like)
- FRMD3 (FERM domain containing 3)
- RAB11B (RAB11B, member RAS oncogene family)
- CXCL12 (C-X-C motif chemokine ligand 12)
- MEMO1 (mediator of cell motility 1)
- AMOTL1 (angiomotin like 1)
- NSG1 (neuronal vesicle trafficking associated 1)
- ANKRD40 (ankyrin repeat domain 40)
- SORL1 (sortilin related receptor 1)
- MAPK15 (mitogen-activated protein kinase 15)
- TLR4 (toll like receptor 4)
- STK38 (serine/threonine kinase 38)
- PAK2 (p21 (RAC1) activated kinase 2)
- SMNDC1 (survival motor neuron domain containing 1)
- KLF6 (Kruppel like factor 6)
- PRPH2L (peripherin 2 like)
- DYRK3 (dual specificity tyrosine phosphorylation regulated kinase 3)
- PLCXD1 (phosphatidylinositol specific phospholipase C X domain containing 1)
- TMEM47 (transmembrane protein 47)
- ZNF518A (zinc finger protein 518A)
- RGS16 (regulator of G-protein signaling 16)
- KCNJ8 (Potassium inwardly rectifying channel subfamily J member 8)
- MBNL3 (muscleblind like splicing regulator 3)
- IRF4 (interferon regulatory factor 4)

Predicted targets, score 90 to 100 (11):
- KDM7A (lysine demethylase 7A)
- PARD3B (par-3 family cell polarity regulator beta)
- MAMDC2 (MAM domain containing 2)
- FAM117B (family with sequence similarity 117 member B)
- KLF12 (Kruppel-like factor 12)
- CEP85 (centrosomal protein 85)
- ANKDD1A (ankyrin repeat and death domain containing 1A)
- KCNK10 (potassium two pore domain channel subfamily K member 10)
- RBM7 (RNA binding motif protein 7)
- BAZ1B (bromodomain adjacent to zinc finger domain 1B)
- MAPKAPK3 (MAPK activated protein kinase 3)

Transcript models since retired from RefSeq, score 80 or more (8):
XM_004937021 XM_015276819 XM_015282946 XM_015288348 XM_015288349 XM_015290213 XM_015292089 XM_015301230

microRNA: gga-miR-12270-3p
